Organism: Mus musculus
Source: Rat Genome Database disease ontology annotations
Further genes annotated only to more specific terms: 11128
Evidence codes: IAGP association of genotype and phenotype; IDA direct assay; IEP expression pattern; IMP mutant phenotype; ISO sequence orthology

Genes annotated directly (204):
- 1600014C10Rik: ISO from CTD PMID:21397856
- Akt1: ISO from CTD PMID:16211241; ISO from ClinVar PMID:17611497; ISO PMID:18955974
- Akt2: ISO PMID:16847462
- Alox12b: ISO from CTD PMID:30258081
- Alox5: ISO from CTD PMID:30258081
- Amh: ISO PMID:19424576
- Amhr2: ISO PMID:19424576
- Anxa3: ISO from CTD PMID:21435174
- Aqp3: ISO from CTD PMID:18214481
- Areg: ISO PMID:12370739; ISO from CTD PMID:15313392
- Arl11: ISO from CTD PMID:17079447
- Atf3: ISO from CTD PMID:15674352
- Atg5: ISO from CTD PMID:28408137
- Atg7: ISO from CTD PMID:28408137
- Atm: ISO from ClinVar
- Atp7b: ISO from CTD PMID:12216079 | severity, ISO PMID:12216079
- Babam1 (BRISC and BRCA1 A complex member 1): ISO from CTD PMID:20852633
- Bap1: ISO from CTD PMID:25231345
- Bard1: ISO from ClinVar
- Bcl2: severity, ISO PMID:18006758
- Bcl2l1: ISO PMID:17675586
- Bcl9: ISO from CTD PMID:22024689
- Birc5: ISO from CTD PMID:15970709 | disease progression, ISO PMID:18171606; ISO PMID:18567002
- Bnc2: ISO from CTD PMID:20852632
- Braf: ISO PMID:18060073; ISO PMID:19955937
- Brca1: ISO from ClinVar PMID:10090881; ISO from CTD PMID:10788334; ISO from ClinVar PMID:11102986; 1 more
- Brca2: ISO from ClinVar PMID:10417300; ISO from ClinVar PMID:11389159; ISO from CTD PMID:17688236; 2 more | susceptibility, ISO PMID:16964288
- Brip1: ISO from ClinVar PMID:16116423; ISO from CTD PMID:21964575 | susceptibility, ISO PMID:17342202
- Cadm1: severity, ISO PMID:16532039
- Camkk2: ISO from CTD PMID:28634229
- Cav1: ISO from CTD PMID:15674352
- Ccl5: severity, IMP PMID:20400704
- Ccnd2: ISO from CTD PMID:17270028 | disease progression, ISO PMID:17270028
- Ccne1: ISO from CTD PMID:21397856 | disease progression, ISO PMID:16116079; ISO PMID:17647260
- Ccnh: ISO from CTD PMID:30705370
- Cd274: ISO from CTD PMID:17360651
- Cd40lg: disease progression, IMP PMID:20400704
- Cd44: ISO PMID:18091389
- Cd46: ISO PMID:12183422; ISO PMID:15726105 | disease progression, ISO PMID:17214367
- Cdh1: ISO from ClinVar PMID:11305955; ISO from ClinVar PMID:11747475; ISO PMID:15785075; 1 more | susceptibility, ISO PMID:18035404
- Cdh13: ISO PMID:17623056
- Cdk2: ISO PMID:9426687 | disease progression, ISO PMID:11585414
- Cdk4: ISO PMID:17692085
- Cdkn1a: ISO PMID:9006333
- Cdkn1b: IEP PMID:11376116; ISO from CTD PMID:16391232 | disease progression, ISO PMID:15701850
- Cdkn2a: ISO PMID:16773633 | disease progression, ISO PMID:17242700 | severity, ISO PMID:17493241
- Cdkn2b: ISO PMID:16000597
- Chek2: ISO from ClinVar PMID:10617473 | susceptibility, ISO PMID:16828850; ISO PMID:17145815
- Chmp4c: ISO from CTD PMID:23535730
- Crabp2: ISO from CTD PMID:35442568
- Ctnna1: ISO PMID:9522220
- Ctnnb1: ISO from CTD PMID:22000491; ISO from ClinVar PMID:23033978 | disease progression, ISO PMID:15381903
- Cxcl15: ISO from CTD PMID:19401270
- Cyp1b1: ISO from CTD PMID:17372243
- Desi2: ISO from CTD PMID:21667029
- Dlc1: ISO from CTD PMID:15674352
- Dnmt1: susceptibility, ISO PMID:23666104
- Dok1: ISO from CTD PMID:21856257
- Dyrk1b: ISO from CTD PMID:20857490
- Ednra: ISO from CTD PMID:25194819
- Egfr: ISO from CTD PMID:16211241; ISO PMID:18575766 | severity, ISO PMID:19058255
- Epcam: ISO from CTD PMID:20870202
- Erbb2: ISO from CTD PMID:10897039; ISO PMID:17987122; ISO PMID:18575766
- Erbb3: ISO PMID:18575766 | disease progression, ISO PMID:16896008
- Erbb4: ISO PMID:18575766
- Ercc2: disease progression, ISO PMID:25881102
- Ereg: ISO from CTD PMID:15313392
- Ezh2: ISO from CTD PMID:35442568
- Fancf: ISO PMID:16418574 | disease progression, ISO PMID:18414472
- Fasn: ISO from CTD PMID:21442130
- Fgf1: ISO from CTD PMID:25174399
- Fgf8: ISO PMID:11072239
- Fgfr2 (fibroblast growth factor receptor 2): ISO PMID:11593393
- Fhit: ISO PMID:9569038
- Flt1: IMP PMID:11929819; ISO PMID:11448924; ISO PMID:15350351
- Folr1: ISO from CTD PMID:17466904
- Fshr: ISO PMID:9100567
- Gadd45a: ISO from CTD PMID:17474084
- Galnt3: ISO from CTD PMID:34520102
- Gm13377: ISO from CTD PMID:17303177
- Gpr150: ISO from CTD PMID:17303177
- Grik2: ISO from CTD PMID:30705370
- Gsk3b: severity, ISO PMID:22455883
- H2-Eb1: ISO PMID:18561316
- Haus6: ISO from CTD PMID:31043753
- Hdac1: ISO PMID:17387270 | disease progression, ISO PMID:18714364
- Hdac2: ISO PMID:17387270 | disease progression, ISO PMID:18714364
- Hdac6: ISO from CTD PMID:19010849
- Hoxb9: ISO from CTD PMID:27182052
- Hoxd1: ISO from CTD PMID:20852632
- Hoxd11: ISO from CTD PMID:17303177
- Hoxd9: ISO from CTD PMID:26075790
- Hras: onset, ISO PMID:9641239
- Igfbp3: ISO PMID:17332286 | disease progression, ISO PMID:16445635
- Il11ra1 (interleukin 11 receptor subunit alpha 1): ISO from CTD PMID:11161848
- Il6: ISO from CTD PMID:19401270
- Il6st: ISO from CTD PMID:11161848
- Inha: ISO PMID:10435065
- Itga8: ISO from CTD PMID:17303177
- Jmjd6: ISO from CTD PMID:30619488
- Kansl1: ISO from CTD PMID:31043753
- Kdr: ISO PMID:16835828; ISO from CTD PMID:35917945
- Kit: disease progression, ISO PMID:15033665
- Klk10: ISO from CTD PMID:20686372
- Kras: ISO from ClinVar PMID:15696205; ISO PMID:19430562; ISO from CTD PMID:21372221
- Lhcgr: ISO PMID:11994539
- Lnpep: ISO PMID:15907336 | disease progression, ISO PMID:7446622
- Lrrc46: ISO from CTD PMID:31043753
- Lrrc59: ISO from CTD PMID:30705370
- Macir: ISO from CTD PMID:30705370
- Map2k1: ISO PMID:18060073
- Map2k2: ISO PMID:18060073
- Map2k4: disease progression, IDA PMID:16489030
- Map3k1: ISO from ClinVar
- Mapk1: ISO from CTD PMID:16211241
- Mapk3 (mitogen-activated protein kinase 3): ISO from CTD PMID:16211241
- Mcph1: ISO PMID:16872911 | severity, ISO PMID:24830737
- Mecom: ISO from CTD PMID:23770046
- Met: ISO from CTD PMID:20661229
- Mgp: ISO PMID:11358798
- Mki67: ISO from CTD PMID:21442130
- Mlh1: ISO from ClinVar PMID:16083711; ISO from CTD PMID:19032668
- Mmp2: susceptibility, ISO PMID:18424416
- Mre11a: ISO from ClinVar PMID:25741868
- Msh2: ISO PMID:17983514; ISO from ClinVar PMID:18383312; ISO from CTD PMID:19032668
- Msh6: ISO from ClinVar PMID:18269114
- Msln: ISO from CTD PMID:11751476
- Msr1: disease progression, IMP PMID:17510407
- mt-Cytb: ISO from ClinVar PMID:24667782
- mt-Tt: ISO from ClinVar PMID:25741868
- Mtor: ISO from CTD PMID:20138251
- Muc16: ISO from CTD PMID:11706781
- Myc: ISO from CTD PMID:20852632
- Nectin2: ISO from CTD PMID:23758976
- Nme2: ISO from CTD PMID:15674352
- Notch2: ISO from ClinVar PMID:16773578
- Nr5a1: ISO from CTD PMID:23291911
- Opcml: ISO from CTD
- Pak1: ISO PMID:16753589
- Pdgfra: ISO PMID:15791568 | disease progression, ISO PMID:8402626
- Pdgfrb (platelet derived growth factor receptor, beta polypeptide): ISO PMID:15791568
- Pik3ca: ISO from CTD; ISO from ClinVar PMID:15016963; ISO PMID:16847462
- Pik3r1: ISO PMID:16847462
- Plekhf1: ISO from CTD PMID:21397856
- Pms2: ISO from ClinVar PMID:24033266
- Pop4: ISO from CTD PMID:21397856
- Pou5f1 (POU domain, class 5, transcription factor 1): ISO PMID:17413979
- Ppp1cc: ISO from CTD PMID:21397856
- Prc1: ISO from CTD PMID:31043753
- Prkn: ISO from CTD; ISO from ClinVar PMID:10072423; ISO from ClinVar PMID:12629236
- Pten: IAGP PMID:17418409; ISO from ClinVar PMID:10232405; ISO from ClinVar PMID:10400993; 1 more
- Ptgs1: IMP PMID:15867369
- Ptgs2: ISO PMID:14766256 | disease progression, ISO PMID:18171606
- Rad50: ISO from ClinVar PMID:25741868
- Rad51c: ISO from CTD PMID:20400964; ISO from ClinVar PMID:20400964
- Rad51d: ISO from CTD PMID:21822267
- Rassf1: ISO PMID:12222680
- Rb1: ISO from ClinVar PMID:25741868 | disease progression, ISO PMID:17242700 | susceptibility, IAGP PMID:16510568; ISO PMID:17047088
- Rbl2: ISO from CTD PMID:16936753
- Rela: disease progression, ISO PMID:18314621
- Sack1a: ISO from CTD PMID:34931434
- Selenbp1: ISO from CTD PMID:16380993
- Skap1 (src family associated phosphoprotein 1): ISO from CTD PMID:20852632
- Skp2: ISO from CTD PMID:19636294 | disease progression, ISO PMID:16525656
- Slc2a1: ISO from CTD PMID:20138251
- Slc5a5: ISO from CTD PMID:12489024
- Smad6: ISO PMID:11078792
- Smad7: ISO PMID:11078792
- Smarca4: ISO from CTD PMID:24658001; ISO from ClinVar PMID:25741868
- Sod1: ISO from CTD PMID:16179351
- Sod2: ISO from CTD PMID:16179351
- Sparc: IAGP PMID:17951402; ISO from CTD PMID:19177197
- Spdef: ISO from CTD PMID:18567002
- Spp1: ISO PMID:16428483
- Srsf1: ISO PMID:23748175
- Srsf10: ISO from CTD PMID:21072693
- St14 (suppression of tumorigenicity 14 (colon carcinoma)): ISO PMID:16439987
- Stat3: ISO PMID:15771796; ISO from CTD PMID:21909139
- Stk11: ISO from ClinVar PMID:25741868
- Sulf1: ISO from CTD PMID:17310998
- Sult1a1: ISO PMID:18497059
- Terc: disease progression, ISO PMID:14532990
- Tert: ISO PMID:10652422; ISO PMID:17273731; ISO from CTD PMID:23535731
- Timp3: disease progression, ISO PMID:17009974
- Tiparp: ISO from CTD PMID:20852632
- Tlr4: ISO from CTD PMID:21616060
- Tnfsf10: ISO from CTD PMID:21616060
- Top1: ISO from CTD PMID:26207989
- Top2a: disease progression, ISO PMID:19270648
- Trim16: ISO from CTD PMID:35442568
- Trmt11 (tRNA methyltransferase 11): ISO from CTD PMID:30705370
- Trp53: ISO from ClinVar PMID:10389749; ISO from GAD PMID:15118671; ISO from ClinVar PMID:29666004; 1 more
- Trp53bp1 (transformation related protein 53 binding protein 1): ISO from CTD PMID:30705370
- Trp63: ISO from CTD PMID:21266360 | disease progression, ISO PMID:17998283
- Trp73: ISO PMID:10760569; ISO PMID:11051237 | disease progression, ISO PMID:12928725
- Tubb3: ISO from CTD PMID:18497984
- Tyms: ISO from CTD PMID:21795601
- Uri1: ISO from CTD PMID:21397856
- Vegfa: disease progression, ISO PMID:19509553
- Wdr77: ISO from CTD PMID:22022581
- Wnt7a (WNT family member 7A): ISO from CTD PMID:25174399
- Xiap: ISO PMID:19758744; ISO from CTD PMID:21442130
- Yap1: ISO from CTD PMID:20947521
- Zeb1: ISO from CTD PMID:18622689

Shown not to apply (2):
Map2k7 Phb1

Disease: Ovarian Neoplasms
Tumors or cancer of the OVARY. These neoplasms can be benign or malignant. They are classified according to the tissue of origin, such as the surface EPITHELIUM, the stromal endocrine cells, and the totipotent GERM CELLS.
Identifier: DOID:9002762
Synonyms: ovarian neoplasm; ovary neoplasm; ovary neoplasms; tumor of the ovary
Parent terms: is a ovarian disease; is a Female Genital Neoplasms; is a Endocrine Gland Neoplasms
Child terms with annotated genes: ovarian benign neoplasm (2); ovarian cancer (11294); Ovarian Granulosa Cell Tumor (1); Thecoma (1)
